Organism: Homo sapiens
Source: CellMarker 2.0
Tissue: Pancreas
Condition: normal

Marker genes (10):
- GP2 (glycoprotein 2): experiment (PMID 34035279, 34239116)
- HNF1B (HNF1 homeobox B): experiment (PMID 34239116)
- ID1-4: experiment (PMID 32354994)
- KRT19 (keratin 19): experiment (PMID 34035279)
- ONECUT2 (one cut homeobox 2): experiment (PMID 34035279)
- PDX1 (pancreatic and duodenal homeobox 1): experiment (PMID 32354994, 34035279, 34239116)
- PTF1A (pancreas associated transcription factor 1a): experiment (PMID 34239116)
- SOX9 (SRY-box transcription factor 9): experiment (PMID 34035279, 34239116)
- SPP1 (secreted phosphoprotein 1): experiment (PMID 34035279)
- TTYH1 (tweety family member 1): experiment (PMID 34239116)

Cell type: Progenitor cell, Pancreas
Cell Ontology: CL:0011026
Papers: Single-cell resolution analysis of the human pancreatic ductal progenitor cell niche. Proceedings of the National Academy of Sciences of the United States of America 2020 (PMID 32354994) | A 3D system to model human pancreas development and its reference single-cell transcriptome atlas identify signaling pathways required for progenitor expansion. Nature communications 2021 (PMID 34035279) | Single-cell-resolved differentiation of human induced pluripotent stem cells into pancreatic duct-like organoids on a microwell chip. Nature biomedical engineering 2021 (PMID 34239116)
